Organism: Homo sapiens
Source: miEAA, miRWalk Diseases mature

microRNAs (1):
hsa-miR-214-3p

microRNA set: Renal Insufficiency
